Phenotype: abnormal definitive hematopoiesis
Species: Mus musculus
Database: Mouse Genome Informatics, Mammalian Phenotype annotations of single-gene genotypes
Description: abnormal development of blood cells in the fetal and adult organism; in the fetus cells develop in the aorta, genital ridge and mesonephros region and later in the liver; in adults cells normally develop in the bone marrow and lymphatic tissues
Identifier: MP:0002123
Synonyms: abnormal definitive haematopoiesis; abnormal definitive haematosis; abnormal definitive hematosis; abnormal sanguification; blood development abnormalities
Parent terms: is a abnormal hemopoiesis
Child terms with annotated genes: extramedullary hematopoiesis (127); abnormal erythropoiesis (128); abnormal leukopoiesis (600); abnormal common myeloid progenitor cell morphology (103)
Further genes annotated only to more specific terms: 713

Genes whose perturbation gives this phenotype (103):
- Acvrl1 (activin A receptor, type II-like 1): Acvrl1<tm1Dyl>/Acvrl1<tm1Dyl> PMID:11062473
- Ahsp (alpha hemoglobin stabilizing protein): Ahsp<tm1.1Mjwe>/Ahsp<tm1.1Mjwe> PMID:15545996; Ahsp<tm1Mjwe>/Ahsp<tm1Mjwe> PMID:15545996
- Aire (autoimmune regulator): Aire<tm1Pltn>/Aire<tm1Pltn> PMID:16709926
- Arid4a (AT-rich interaction domain 4A): Arid4a<tm1Alb>/Arid4a<tm1Alb> PMID:18728284
- Bcr (BCR activator of RhoGEF and GTPase): Bcr<tm1Hkp>/Bcr<tm1Hkp> PMID:7889565
- Birc6 (baculoviral IAP repeat-containing 6): Birc6<tm1Sjen>/Birc6<tm1Sjen> PMID:15485903
- Bmi1 (Bmi1 proto-oncogene, polycomb ring finger): Bmi1<tm1Brn>/Bmi1<tm1Brn> PMID:7926765
- Bnip3l (BCL2/adenovirus E1B interacting protein 3-like): Bnip3l<tm1Ney>/Bnip3l<tm1Ney> PMID:18048346; Bnip3l<tm1.1Gwd>/Bnip3l<tm1.1Gwd> PMID:17420462
- Bub1b (BUB1B, mitotic checkpoint serine/threonine kinase): Bub1b<Gt(neo-btk)1Dai>/Bub1b<+> PMID:14576056
- Cbfb (core binding factor beta): Cbfb<tm1Tok>/Cbfb<tm1Tok> PMID:8901586; Cbfb<tm1Tno>/Cbfb<tm1Tno> PMID:9159135
- Cd34 (CD34 antigen): Cd34<tm1Lal>/Cd34<tm1Lal> PMID:8555469
- Cd44 (CD44 antigen): Cd44<tm1Mak>/Cd44<tm1Mak> PMID:9310473
- Cd9 (CD9 antigen): Cd9<tm1Mek>/Cd9<tm1Mek> PMID:12796480
- Cdh5 (cadherin 5): Cdh5<tm3(Cdh5/Ctnna1)Dvst>/Cdh5<tm3(Cdh5/Ctnna1)Dvst> PMID:24567373
- Cdk6 (cyclin dependent kinase 6): Cdk6<tm1Bbd>/Cdk6<tm1Bbd> PMID:15315761
- Cdkn1b (cyclin dependent kinase inhibitor 1B): Cdkn1b<tm1Mlf>/Cdkn1b<tm1Mlf> PMID:8646781
- Cebpa (CCAAT/enhancer binding protein alpha): Cebpa<tm8.1Nerl>/Cebpa<tm8.1Nerl> PMID:18394553; Cebpa<tm2Btp>/Cebpa<tm2Btp> PMID:22715416
- Cebpb (CCAAT/enhancer binding protein beta): Cebpb<tm1Vpo>/Cebpb<tm1Vpo> PMID:7744000
- Cmklr1 (chemerin chemokine-like receptor 1): Cmklr1<tm1Dgen>/Cmklr1<tm1Dgen> PMID:19841182
- Crebbp (CREB binding protein): Crebbp<tm1Dli>/Crebbp<+> PMID:10673499
- Dcc (DCC netrin 1 receptor): Dcc<Tg(H2-Kb-Jak2*V617F)1Shmd>/Dcc<+> PMID:18033315
- Diaph1 (diaphanous related formin 1): Diaph1<tm1Asal>/Diaph1<tm1Asal> PMID:17699759; Diaph1<tm1Asal>/Diaph1<+> PMID:17699759
- Dkc1 (dyskeratosis congenita 1, dyskerin): Dkc1<tm1Ppp>/Dkc1<+> PMID:12522253; Dkc1<tm1Ppp>/Y PMID:12522253
- Dnase2a (deoxyribonuclease II alpha): Dnase2a<tm1Aea>/Dnase2a<tm1Aea> PMID:12181746
- E2f4 (E2F transcription factor 4): E2f4<tm1Jrn>/E2f4<tm1Jrn> PMID:10983977
- Elf4 (E74 like ETS transcription factor 4): Elf4<tm1Nim>/Elf4<tm1Nim> PMID:16530702
- Ern1 (endoplasmic reticulum to nucleus signalling 1): Ern1<tm1Rjk>/Ern1<tm1Rjk> PMID:15690081
- Esr1 (estrogen receptor 1 (alpha)): Esr1<tm1Ksk>/Esr1<tm1Ksk> PMID:10875230
- f: f/f PMID:7690622
- Fasl (Fas ligand): Fasl<del1Hong>/Fasl<del1Hong> PMID:16935260
- Flt3 (FMS-like tyrosine kinase 3): Flt3<tm1Dgg>/Flt3<tm1Dgg> PMID:17936561; Flt3<tm1Dgg>/Flt3<+> PMID:17936561; Flt3<tm2.1Dosm>/Flt3<+> PMID:24255108; 1 more
- Fubp1 (far upstream element (FUSE) binding protein 1): Fubp1<tm1.1Dlev>/Fubp1<tm1.1Dlev> PMID:26774856
- Gata1 (GATA binding protein 1): Gata1<tm2Sho>/Gata1<tm2Sho> PMID:12149188; Gata1<tm5(GATA3)Sho>/Gata1<+> PMID:9576834; Gata1<tm2Sho>/Y PMID:12149188
- Gata2 (GATA binding protein 2): Gata2<tm1Mym>/Gata2<tm1Mym> PMID:16461905; Gata2<tm1Mym>/Gata2<+> PMID:12689939
- Gata3 (GATA binding protein 3): Gata3<tm1Jeng>/Gata3<tm1Jeng> PMID:7550312
- Gfi1 (growth factor independent 1 transcription repressor): Gfi1<tm1Wep>/Gfi1<tm1Wep> PMID:17116877; Gfi1<tm5.1(GFI1*)Tmo>/Gfi1<tm5.1(GFI1*)Tmo> PMID:22932805; Gfi1<tm5.1(GFI1*)Tmo>/Gfi1<+> PMID:22932805
- Gfus (GDP-L-fucose synthase): Gfus<tm1Jbl>/Gfus<tm1Jbl> PMID:12186857
- Gp6 (glycoprotein 6 platelet): Gp6<tm1Ware>/Gp6<tm1Ware> PMID:12738669
- Hbb-b1 (hemoglobin, beta adult major chain): Hbb-b1<MommeD7>/Hbb-b1<+> PMID:23040355; Hbb-b1<Rbc13>/Hbb-b1<+> PMID:23040355
- Heph (hephaestin): Heph<sla>/Heph<sla>
- Hmgb3 (high mobility group box 3): Hmgb3<tm1Dmb>/Y PMID:15358624
- Hoxb4 (homeobox B4): Hoxb4<tm1.1Karl>/Hoxb4<tm1.1Karl> PMID:14962901
- Hoxb6 (homeobox B6): Hoxb6<tm1Cka>/Hoxb6<tm1Cka> PMID:10996827
- Hprt1 (hypoxanthine phosphoribosyltransferase 1): Hprt1<tm1(ACTB-Epor)Unc>/Y PMID:8790342; Hprt1<tm1(ACTB-Epor)Unc>/Hprt1<tm1(ACTB-Epor)Unc> PMID:8790342
- Icmt (isoprenylcysteine carboxyl methyltransferase): Icmt<tm1Hzo>/Icmt<tm1Hzo> PMID:12105862
- Ikzf1 (IKAROS family zinc finger 1): Ikzf1<tm1Kge>/Ikzf1<tm1Kge> PMID:7923373; Ikzf1<tm2.1Smale>/Ikzf1<tm2.1Smale> PMID:24013668
- Inpp5d (inositol polyphosphate-5-phosphatase D): Inpp5d<tm1Rkh>/Inpp5d<tm1Rkh> PMID:9620849
- Irf8 (interferon regulatory factor 8): Irf8<tm1Hor>/Irf8<+> PMID:8861914
- Itga2b (integrin alpha 2b): Itga2b<tm1(GFP/cre)Emam>/Itga2b<tm1(GFP/cre)Emam> PMID:12871637
- Jak2 (Janus kinase 2): Jak2<tm1.2Ble>/Jak2<+> PMID:20541703
- Jarid2 (jumonji and AT-rich interaction domain containing 2): Jarid2<jumonji>/Jarid2<jumonji> PMID:9864150
- Kat6a (K(lysine) acetyltransferase 6A): Kat6a<tm1Avo>/Kat6a<+> PMID:16651658
- Kdm5a (lysine demethylase 5A): Kdm5a<tm1.1Kael>/Kdm5a<tm1.1Kael> PMID:17320163
- Kdr (kinase insert domain protein receptor): Kdr<tm1Jrt>/Kdr<tm1Jrt> PMID:7596435
- Kit (Kit proto-oncogene receptor tyrosine kinase): Kit<W-sh>/Kit<W-sh> PMID:7117838; Kit<W-sh>/Kit<W-v> PMID:7117838
- Kl (klotho): Kl<m1Anu>/Kl<m1Anu>
- Kmt2a (lysine (K)-specific methyltransferase 2A): Kmt2a<tm2(MLLT3)Thr>/Kmt2a<tm2(MLLT3)Thr> PMID:16551973; Kmt2a<tm2(MLLT3)Thr>/Kmt2a<+> PMID:10393173
- Kmt2e (lysine (K)-specific methyltransferase 2E): Kmt2e<tm1Nik>/Kmt2e<tm1Nik> PMID:18818388; Kmt2e<tm1Apa>/Kmt2e<tm1Apa> PMID:18854576
- Kras (Kras proto-oncogene, GTPase): Kras<tm1Tyj>/Kras<tm1Tyj> PMID:9334313
- L3mbtl3 (L3MBTL3 histone methyl-lysine binding protein): L3mbtl3<tm1Tmiy>/L3mbtl3<tm1Tmiy> PMID:15889154
- Lig1 (ligase I, DNA, ATP-dependent): Lig1<tm1Dwm>/Lig1<tm1Dwm> PMID:11896201
- Ly6a (lymphocyte antigen 6 family member A): Ly6a<tm1Pmf>/Ly6a<tm1Pmf> PMID:12393491
- Mcm9 (minichromosome maintenance 9 homologous recombination repair factor): Mcm9<Gt(XG743)Byg>/Mcm9<Gt(XG743)Byg> PMID:21987787
- Med1 (mediator complex subunit 1): Med1<tm1Jkr>/Med1<tm1Jkr> PMID:11724781
- Mef2c (myocyte enhancer factor 2C): Mef2c<tm1Eno>/Mef2c<tm1Eno> PMID:10395786
- Mib1 (MIB E3 ubiquitin protein ligase 1): Mib1<tm1Kong>/Mib1<tm1Kong> PMID:18505817
- Mir142hg (Mir142 host gene (non-protein coding)): Mir142hg<Gt(IST11580H2)Tigm>/Mir142hg<Gt(IST11580H2)Tigm> PMID:24352241
- Mpl (Mpl proto-oncogene, thrombopoietin receptor): Mpl<hlb219>/Mpl<hlb219> PMID:19059699; Mpl<tm1Fjs>/Mpl<tm1Fjs> PMID:10611229; Mpl<hlb219>/Mpl<+> PMID:19059699
- Myb (Myb proto-oncogene, transcription factor): Myb<tm1Jof>/Myb<tm1Jof> PMID:12941699; Myb<tm1Jof>/Myb<tm1Ssp> PMID:12941699; Myb<tm1Ssp>/Myb<tm1Ssp> PMID:10943840; 1 more
- Nfkb2 (nuclear factor of kappa light polypeptide gene enhancer in B cells 2, p49/p100): Nfkb2<tm1Brv>/Nfkb2<tm1Brv> PMID:9314550
- Nlk (nemo like kinase): Nlk<tm1Tbo>/Nlk<tm1Tbo> PMID:11745377
- Ola1 (Obg-like ATPase 1): Ola1<Gt(OST312288)Lex>/Ola1<Gt(OST312288)Lex> PMID:27481995
- Osmr (oncostatin M receptor): Osmr<tm1Mtan>/Osmr<tm1Mtan> PMID:12855584
- Pik3cg (phosphatidylinositol-4,5-bisphosphate 3-kinase catalytic subunit gamma): Pik3cg<tm1Pngr>/Pik3cg<tm1Pngr> PMID:10669416
- Rad54l (RAD54 like (S. cerevisiae)): Rad54l<tm1Jhjh>/Rad54l<tm1Jhjh> PMID:16009599
- Rb1 (RB transcriptional corepressor 1): Rb1<tm1Mlh>/Rb1<tm1Mlh> PMID:1406937; Rb1<tm2Mlh>/Rb1<tm2Mlh> PMID:1406937
- Rbl1 (RB transcriptional corepressor like 1): Rbl1<tm1Mru>/Rbl1<tm1Mru> PMID:9819431
- Relb (Relb proto-oncogene, NFKB subunit): Relb<tm1Brv>/Relb<tm1Brv> PMID:7834753
- Rpa1 (replication protein A1): Rpa1<tm1Wed>/Rpa1<+> PMID:15965476
- Runx1 (runt related transcription factor 1): Runx1<tm1Sata>/Runx1<tm1Sata> PMID:10943840; Runx1<tm1Yg>/Runx1<tm1Yg> PMID:17626615; Runx1<tm1.1Gss>/Runx1<tm1.1Gss> PMID:20035012; 1 more
- Runx2 (runt related transcription factor 2): Runx2<tm1Kish>/Runx2<tm1Kish> PMID:10049712
- Samd9l (sterile alpha motif domain containing 9-like): Samd9l<tm1Homy>/Samd9l<tm1Homy> PMID:24029230; Samd9l<tm1Homy>/Samd9l<+> PMID:24029230
- Sgpl1 (sphingosine phosphate lyase 1): Sgpl1<Gt(OST58278)Lex>/Sgpl1<Gt(OST58278)Lex> PMID:19119317
- Sipa1 (signal-induced proliferation associated gene 1): Sipa1<tm1Nm>/Sipa1<tm1Nm> PMID:12892713
- Slc19a2 (solute carrier family 19 (thiamine transporter), member 2): Slc19a2<tm1Gelb>/Slc19a2<tm1Gelb> PMID:12393806
- Slc20a1 (solute carrier family 20, member 1): Slc20a1<tm1Lbek>/Slc20a1<tm1Lbek> PMID:23190530
- Slc4a1 (solute carrier family 4 (anion exchanger), member 1): Slc4a1<tm1Llp>/Slc4a1<tm1Llp> PMID:8808627; Slc4a1<l11Jus51>/Slc4a1<l11Jus51> PMID:12955145
- Smad5 (SMAD family member 5): Smad5<tm1.1Huy>/Smad5<tm1.1Huy> PMID:14502571
- Spi1 (Spi-1 proto-oncogene): Spi1<tm1.1Dgt>/Spi1<tm1.1Dgt> PMID:15146183; Spi1<tm1.3Dgt>/Spi1<tm1.3Dgt> PMID:15146183
- Spred2 (sprouty-related EVH1 domain containing 2): Spred2<tm1Taga>/Spred2<tm1Taga> PMID:14981116
- Stag1 (STAG1 cohesin complex component): Stag1<Gt(P099A04)Wrst>/Stag1<Gt(P099A04)Wrst> PMID:22415368
- Tacc3 (transforming, acidic coiled-coil containing protein 3): Tacc3<tm1Jni>/Tacc3<tm1Jni> PMID:11847113
- Tek (TEK receptor tyrosine kinase): Tek<tm1Ber>/Tek<tm1Ber> PMID:15899871; Tek<tm1Dmt>/Tek<tm1Dmt> PMID:15899871
- Tet2 (tet methylcytosine dioxygenase 2): Tet2<tm1.2Rao>/Tet2<tm1.2Rao> PMID:21873190
- Tgfbr3 (transforming growth factor, beta receptor III): Tgfbr3<tm1Stv>/Tgfbr3<tm1Stv> PMID:12773577
- Trp53 (transformation related protein 53): Trp53<tm2Wahl>/Trp53<tm2Wahl> PMID:21724834; Trp53<tm1.1Manf>/Trp53<tm1.1Manf> PMID:24013501
- Tsn (translin): Tsn<tm1Jmat>/Tsn<tm1Jmat> PMID:18239274
- Ttc7 (tetratricopeptide repeat domain 7): Ttc7<hea>/Ttc7<hea> PMID:6678340
- Txnrd2 (thioredoxin reductase 2): Txnrd2<tm1.1Marc>/Txnrd2<tm1.1Marc> PMID:15485910
- Ybx1 (Y box protein 1): Ybx1<tm1Tuch>/Ybx1<tm1Tuch> PMID:17082189
- Zbtb32 (zinc finger and BTB domain containing 32): Zbtb32<tm2Ppp>/Zbtb32<tm2Ppp> PMID:15542853
- Zfand2b (zinc finger, AN1 type domain 2B): Zfand2b<tm1Otin>/Zfand2b<tm1Otin> PMID:26692333
- Zfp36l2 (zinc finger protein 36, C3H type-like 2): Zfp36l2<tm2Pjb>/Zfp36l2<tm2Pjb> PMID:19633199
